Mild intrauterine growth retardation
Homo sapiens, Human Phenotype Ontology gene annotations

Intrauterine growth retardation that is at least 2 standard deviations (SD) below average, but not as low as 3 SD, corrected for sex and gestational age.

Identifier: HP:0008883
Synonyms: Mild prenatal growth deficiency
Parent terms: is a Intrauterine growth retardation

Genes with this phenotype in their diseases (2):
- NSDHL (NAD(P) dependent 3-beta-hydroxysteroid dehydrogenase NSDHL): CHILD syndrome (OMIM:308050)
- GTF2E2 (general transcription factor IIE subunit 2): trichothiodystrophy 6, nonphotosensitive (OMIM:616943)
